Zfp169 (zinc finger protein 169)
Mus musculus, DoRothEA, low-confidence levels D and E

Confidence scale: A (highest, curated) to E (lowest, predicted from motifs or co-expression)

Confidence E, positive mode of regulation (243):
Nfatc2ip, Lat, Cept1, Zfp518a, Ltb4r2, Mcm9, Tyw5, Mdm4, Zfp655, Atat1, Setd4, Zfp3, Dhodh, LTO1, Alg10, Cdan1, Fbxo22, Zxdc, Psme3ip1, 3110040N11Rik, Pcgf3, Rnpc3, L3hypdh, Kin, Mtrf1,
Zfp961, Adcy6, Inca1, Dmtf1l, Zfp606, Ssty1, Zfp7, 2610028H24Rik, Jrk, Alox12, Cad, Pwwp2a, Ubap1l, Engase, Ube2g2, Zbtb26, Setdb1, L3mbtl1, Trim41, Neu3, Ankmy1, Ogt, Tmem161b, Rwdd3, Mterf4,
Tbp, Zbtb48, Tubgcp6, Zfp160, Coa5, Mettl17, Secisbp2, Gtpbp3, Ikbkb, Zfp605, Nudt13, Zfp182, Strada, Msantd2, Cfap44, Trmt13, Ddx55, Neurl4, Zfy1, Zfp397, Epm2aip1, Neil1, Ccdc14, Zc3h8, Trim66,
Pcf11, Scly, Prr3, Ppp1r3e, Cox19, Ttc13, Bcl2l15, Anapc5, Dhrs1, Kctd7, Khdc1b, Fcsk, Rbm45, Leng8, Tefm, Pam16, Mitd1, Pgghg, Uqcc6, Wdr73, Ccdc39, Tas2r108, Dido1, Zfp420, Cxxc1,
Spryd4, Nudt6, Ap1g2, Luc7l3, Trappc2, Tmem138, Ssty2, Snx15, Slc12a9, Mapkapk5, Pde6c, Trmt10b, Dffb, Tssk4, Anapc4, Spin2d, Wdr33, Tmem94, Osgepl1, Hars2, Atxn3, Cep43, Wrap73, Rpain, Mettl3,
Tmem63a, Nfrkb, Uqcc1, Cramp1, Slc35e2, Zfp207, Cdk5rap1, Rsrp1, Clk2, Angel2, Fam193b, Khdc1a, Spin2e, Rabl2, Cops7b, Spata25, Crebzf, Zfy2, Med28, Polg2, Eif2b1, Dmap1, Elmod3, Ddx17, Naa40,
Rgs17, Crygs, Irf3, Dip2a, Cdk5rap3, Catsperh, Tex22, Pus7l, Ncbp3, Mfsd2b, Cacng8, Pnn, Ptpn18, Xrcc3, Arhgef1, Hexim2, Zranb2, Zfp61, Trim56, Wbp2nl, Zfyve27, Khdc1c, C330018D20Rik, Cpsf6, Marchf1,
Mfsd8, Polm, Epx, Mutyh, Vamp1, Mss51, Trim65, S100pbp, Sfi1, Tlr6, Khdc4, Gga3, Trim52, Fkbp15, Mcm3ap, Lhx4, Letmd1, Dmtf1, Spns1, Ttll3, Lrig2, Zfp78, Tmem260, Pabir2, Cdk13,
Ccnl2, Zfp974, Ankzf1, Acsf3, Skp2, Phykpl, Zfc3h1, Stag3, Relch, Nisch, Slf2, Usp49, Edrf1, Spin2g, Fam111a, Alkbh6, Capn3, Stat2, Zbtb25, Fsaf1, Fchsd1, Med23, Fam219b, Mrpl46, Ptcd3,
0610030E20Rik, Wdr11, Dusp28, Agbl3, Cep164, Hinfp, Tmco6, Zfp11, Mllt6, Nol12, Ppwd1, Zfp512, Tyk2, Arf2, Spin2f, Napepld, Coq6, Ttc32
